Organism: Homo sapiens
Source: Enrichr library Rare Diseases GeneRIF ARCHS4 Predictions
Set type: genes associated with a disease
Resource: https://www.ncbi.nlm.nih.gov/gene/about-generif

Genes (200):
TRAPPC14, ANAPC2, ZC3H7B, PIP5K1C, ZDHHC5, ARFGAP1, NUCB1, ARHGEF18, ZDHHC18, HNRNPUL2, ARHGEF2, TATDN2, TAOK2, INPPL1, HLA-A, LENG8, SMG5, NBEAL2, ADD1, DNAJC5, PACS1, CCAR2, PLEKHM2, MOGS, CYTH1,
FMNL1, FAM53B, SUN2, MAPK8IP3, XAB2, KLF13, ATN1, CORO1A, GRK6, STAT6, ARHGEF1, MAPKAPK2, DNM2, PRR12, LDB1, RALGDS, BAZ2A, TRIM25, ABCA7, AKNA, CLASRP, PPP6R2, PNPLA6, OGFR, SH3BP1,
ARHGAP45, PPP6R1, SNRNP70, ELF4, TAP1, USP19, HDAC7, ENGASE, TGOLN2, U2AF2, TRAPPC10, APH1A, TNFRSF14, DGKZ, PRRC2A, RXRA, SRRM2, CARMIL2, SKI, GRK2, TSC22D4, RNF44, IQSEC1, TNK2, REXO1,
TLE5, RNF213, MYH9, DENND4B, NLRC5, ZER1, SREBF2, NEURL4, TMC6, LRCH4, CHPF2, GNAI2, PPP1R12C, EML3, ACTR1B, VASP, NADK, TFE3, FOXO4, SF1, GNB1, ZNF865, MINK1, SBF1, ANXA6,
CRTC2, PPP1R9B, CPSF7, NELFB, UPF1, HLA-B, CSNK1G2, ARHGAP30, ARAP1, NLRP1, CABIN1, HTT, ADAR, SBNO2, GNB2, PI4KA, KDM2A, PIK3CD, PCNX3, RUSF1, PPP3R1, FBRS, XPO6, MLLT6, IGF2R,
SMAP2, ZNF592, EHBP1L1, NFE2L1, RAPGEF1, DGCR2, BAG6, TGFB1, MKNK2, BTBD2, SEPTIN9, CIC, USF2, ZMIZ2, TMEM259, MAN2C1, NOP53, SH3BP5L, EFHD2, SIN3B, HNRNPUL1, DNAJB2, CTDSP1, HIRA, WIPF1,
KHNYN, CHD3, ANXA11, NOP9, MYO9B, MARK2, TYK2, PRKACA, PTPN23, PBX2, ATXN7L3, KDM5C, SCAF1, KMT2B, AKT1, PARP10, PITPNM1, ATXN2L, ABHD17A, MCL1, DDX17, PHRF1, GAK, CAMTA2, SUPT6H,
ACIN1, UBTF, CSK, TMEM63A, TRANK1, ERF, MEF2D, INTS1, PACSIN2, LRP10, ISY1-RAB43, DCAF15, TLN1, WDR82, ZNF316, CTDSP2, ZSWIM8, WDTC1, GIT1, RAB35, SYMPK, RAB5B, TBC1D2B, CMTR1, AGPAT3

Set: Thanatophoric dysplasia type 2
